# angioblast cell differentiation

Organism: Danio rerio
Source: Gene Ontology annotations
Aspect: biological process
Evidence codes: IMP mutant phenotype

The process in which a relatively unspecialized cell acquires the specialized structural and/or functional features of an angioblast cell. Angioblasts are one of the two products formed from hemangioblast cells (the other being pluripotent hemopoietic stem cells).

Genes annotated directly (1):
- osr1 (odd-skipped related transcription factor 1): involved in, IMP PMID:18787069

Identifier: GO:0035779
Synonyms: angioblastic mesenchymal cell differentiation
Parent terms: is a stem cell differentiation; part of blood vessel development
